Organism: Homo sapiens
Source: DisGeNET, all sources
Class: Disease or Syndrome

Score 0.1 to 0.3 (15):
- ACTA2 (actin alpha 2, smooth muscle)
- ELN (elastin)
- FBN1 (fibrillin 1)
- FOXE3 (forkhead box E3)
- LOX (lysyl oxidase)
- SMAD3 (SMAD family member 3)
- MAT2A (methionine adenosyltransferase 2A)
- MYH11 (myosin heavy chain 11)
- MYLK (myosin light chain kinase)
- PRKG1 (protein kinase cGMP-dependent 1)
- TGFB2 (transforming growth factor beta 2)
- TGFB3 (transforming growth factor beta 3)
- TGFBR1 (transforming growth factor beta receptor 1)
- TGFBR2 (transforming growth factor beta receptor 2)
- MFAP5 (microfibril associated protein 5)

Score below 0.1, mostly text-mined (1):
KCNA1

Disease: Dyspnea, Paroxysmal
UMLS: C0013405
